Organism: Sus scrofa
Source: Gene Ontology annotations
Aspect: molecular function
Evidence codes: IBA biological aspect of ancestor; IEA electronic annotation; NAS non-traceable author statement

Genes annotated directly (1):
- FASN: enables, IEA; IBA

Complexes and other annotated entities (1):
- Fatty acid synthase complex: enables, NAS PMID:39979457

GO term: fatty acid synthase activity
Catalysis of the reaction: acetyl-CoA + n malonyl-CoA + 2n NADPH + 2n H+ = long-chain fatty acid + n+1 CoA + n CO2 + 2n NADP+.
Identifier: GO:0004312
Synonyms: fatty-acid synthase activity
Parent terms: is a acyltransferase activity, transferring groups other than amino-acyl groups
